# signaling receptor ligand precursor processing

Organism: Macaca mulatta
Source: Gene Ontology annotations
Aspect: biological process
Evidence codes: IBA biological aspect of ancestor; IEA electronic annotation

The cleavage of a peptide bond in a precursor form of a signaling receptor ligand, resulting in the mature (active) form of the ligand.

Genes annotated directly (5):
- ADAM10 (ADAM metallopeptidase domain 10): involved in, IEA
- ADAM17 (ADAM metallopeptidase domain 17): involved in, IEA
- BACE1 (beta-secretase 1): involved in, IEA
- CSTL1 (cystatin like 1): involved in, IBA; IEA
- MEP1A (meprin A subunit alpha): involved in, IBA; IEA

Further genes annotated to more specific terms (26):
PRCP PCSK6 PCSK1N YIPF5 CPA3 MME PCSK1 ECE2 PCSK4 SLC30A8 PCSK2 PREP REN CMA1 P4HB SNRPA1 LOC702851 ECE1 PCSK5 ACE2 ANPEP ATP6AP2 ENPEP FURIN ACE
CORIN

Identifier: GO:0140448
Parent terms: is a protein processing
Child terms with annotated genes: peptide hormone processing (27); neuropeptide processing (1); cytokine precursor processing (4)
